Organism: Homo sapiens
Source: TFLink, small- and large-scale evidence (part 2 of 4)

Targets, continued:
TEPSIN, ATP6V0E1, CUEDC2, TTC9C, FERMT3, NLRC3, DPP9, EIF3G, SNAI2, RAET1L, EPN3, APTX, PLEKHF2, CDS2, ENHO, SCHIP1, ZNF605, WWOX, IFT70A, REV1, AKNAD1, TRAFD1, SLC36A4, HFE, FLCN,
SYT16, EOGT, MSTO1, MYO7A, CIRSR, DBF4B, EMID1, PGLYRP2, ATL3, CLASP2, PPP1R3B, SCMH1, PRPF3, TTLL13, TFEB, USP53, PREP, GRM3, MCU, ZNF24, GOSR2, ZNF593, THUMPD2, ZNF594, DMAC2,
SLC60A2, CCDC51, ZNF93, OR10AD1, TCF4, PLEKHG2, ARPP19, QRICH1, IFRD2, KCNG3, CCDC150, CPEB3, BMPR1B, MRPL21, TOR3A, ASB2, LY75, ZBTB46, UNC13B, RAPGEF3, EXD2, NOSTRIN, IGLJ5, PRDM10, MIR1915HG,
TAOK1, TSEN34, CFAP97D2, EME1, TUBA4B, KCNE1, EML4, P4HA2, PALD1, POC1B-GALNT4, SCPEP1, PTH2, CSTF3, CCDC117, RFTN1, CALCOCO1, AARS1, PAF1, SEPTIN7, DYNLT2, VTI1A, KARS1, TMEM68, ZMAT2, ZNF891,
LTV1, STAT4, SLC39A7, BCKDHA, FAM163B, ELMO2, NVL, DLST, EHD3, RHOQ, WRAP53, ESYT2, ANKRA2, GCLC, PCP4, MAF, FNBP4, ANO8, USP51, GPR151, PTTG1, LRRC41, CNOT7, GRIPAP1, PP2D1,
CDON, UAP1L1, TRGV1, TMEM117, OTULINL, GP9, IFIT2, SPG11, SPP1, IL17RE, FOXJ2, TSR1, RNASET2, TMEM238, ITPK1, MRPS33, GRPEL2, AP3D1, ARMC6, FDXR, PLEKHS1, GANC, C1orf50, PLIN3, GABPB2,
RUVBL1, GTPBP4, ABCA5, RTL3, FAR1, TBC1D14, PAFAH1B3, ZNF490, NANOS1, IDH1, AURKB, PLD3, TEKT3, SLC17A8, PRPSAP1, HTR1A, RICTOR, CSTF2, ZNF181, RUFY3, DOCK6, PIGN, RPN2, MTA2, KIF20B,
HADH, PLSCR1, KPNA2, CUTC, KIAA0586, CXCL3, TBL1X, TWF2, NDUFA9, MYORG, STRN4, NFASC, SET, ZNF774, CADPS, GDPD5, MUC5AC, LMO2, OTUD7B, NTNG1, RRM2, RAB12, ZMAT1, ESCO1, DNAJC6,
DHODH, CHCHD10, ACER3, C11orf65, GAB3, ATG4D, AKT1, PROP1, HYKK, KDELR2, SAP18, TPRG1, MRPL12, PXT1, BCL9L, CHML, FBXL8, RRP12, C6orf132, PLEKHA5, C1orf87, H1-2, TMEM187, SREK1, CEBPZOS,
INPP5F, FGFR1, STX12, SAMD11, ZNF575, PMVK, TSNARE1, OSTM1, SCARA5, KDM2B, GPNMB, BICDL1, DBT, EIF4A1, PCDHGB1, KBTBD4, LENG8, IFT140, PKD1, COL4A5, PPP2CB, PLA2G4F, MATN4, TRAJ26, MAG,
CCDC32, REXO1, CCDC80, TAF15, BPHL, SINHCAF, STARD9, LDLRAP1, RRP1, SART1, JSRP1, ANKUB1, WDR59, HELQ, PIK3R4, SYNDIG1, CARINH, MAIP1, UCN2, SEPTIN6, SIX5, SLC15A4, XPNPEP2, SSB, VNN2,
PACSIN1, MRPS25, MAP3K12, ZNF638, RNF213, USP1, HSPA8, CCT3, CNOT1, GLMN, SCML4, INTS4, COX6A1, PDGFRB, ANKRD24, SIRAL2, ZPBP, QPCTL, NFIB, PABIR2, ATP5F1D, GEN1, LEMD1, CABP4, MYO18B,
H1-5, TAS2R16, VGLL1, MMRN2, KLHL5, SERPINA11, C19orf25, PCBP2, CEP104, TMEM35B, GLDC, DTL, SULT1A1, KBTBD11, KCNS2, GLYR1, TRIM59, TRIB2, ROMO1, PEBP1, CUL5, NR1H3, RAD9A, FBH1, BDKRB1,
CTDSP1, SLC35B3, SSNA1, ZNF233, GCHFR, S100PBP, LRRC4, MOAP1, ZNF287, DPY19L3, DIO1, RAB20, LAMTOR3, EIF4E2, SETD1B, TGFB1I1, POLI, SETD5, PINX1, PINLYP, PEDS1-UBE2V1, SEC24A, SPRYD4, LMNB2, LATS2,
ZNF764, BABAM2, FYB1, S100A11, DIAPH3, ZHX2, GALK2, EXOC7, C4orf36, RAB1B, SRPK3, LEO1, OSBPL1A, ARPC5L, FAM204A, USP27X, SATB1, IFNB1, ANKRD17, SPEF2, R3HCC1L, U2AF2, NLRP1, IFNGR2, ZNF761,
ZNF624, H2AC6, CSF2RB, TMC7, SRC, COA7, LHPP, SRSF6, ATP6V1E2, LRRC71, INMT-MINDY4, GLI4, HDGFL2, ZFP64, LAMTOR2, CYC1, ZNF641, RMI1, RABL6, ZNF436, STAG3, SCAF8, CCDC102A, PTGES2, ATXN7L2,
C4orf33, CUL9, PCGF1, SASH1, NDUFAF6, NUP43, CRB3, ZC3H8, FIGNL2, URGCP-MRPS24, LHX3, ARHGDIB, ALDH5A1, POLDIP3, RUNX1, CDC7, EGFL8, CES4A, HEPACAM2, PTCH2, PDGFRA, EIF3I, CNST, FKBP7, ZBTB24,
ZCWPW2, FAM171A2, CYP2U1, OSBP2, ORC2, SLC7A7, NES, DNAJC8, CST9L, FMR1, TRDMT1, CNOT2, AFAP1L2, PHKG2, ACY3, SMIM30, TRAPPC14, SRD5A1, LAPTM4B, ZNF136, ZNF335, ZNF286B, FREY1, KIZ, NHS,
ZFYVE26, DUSP5, UNC5A, ICMT, SCGB2A2, TUSC1, GDF7, TAX1BP1, STK38, SERINC2, CWC25, B3GALNT1, CTR9, SLC38A12, PRLR, ZDHHC9, INO80, PECAM1, TLK1, POU3F2, MRPL17, UGT8, PI4KA, NEIL1, PSMD1,
MMP2, WNT3A, ZAR1L, MFAP4, ACAD11, EFNB1, TMEM156, KAT6B, TOMM5, TNRC6A, P2RX6, ZFAND2B, FAAH2, AFF4, RSL24D1, TRIM35, NOL10, OAS1, EFL1, NUF2, MXRA7, STX17, ZBTB12, PI4K2A, TMEM217,
MYRIP, GGH, FBRSL1, ESCO2, NIPAL3, SYCP2L, CASP3, SGPP1, TFAP2C, MTTP, PRELID3B, MRI1, CDC40, PAAT, PPP2R5E, ZMYM2, GRAMD1A, RWDD2A, TACC1, FIBCD1, HEG1, GVQW3, AGPAT5, TOP3B, HDHD5,
KIAA0040, CCDC6, PROCA1, ARPC1B, B3GALT6, DNAJC22, TGS1, SNX22, UBE2I, NOX4, SHROOM2, OTUD5, PCGF3, PCNA, AFG2A, CRLS1, POM121C, VHL, DCAF5, PRR25, ARHGEF2, ACSF3, RIMOC1, C6orf120, ITGA11,
SMIM8, PRSS16, HSPB8, RTN1, BCO1, CBX6, RBM4, MGAT5B, KLHL38, PLXNA3, PPP1R3G, PNPLA4, MGLL, FOXN3, KMO, SPEG, NLRX1, CD151, PRRT3, NDUFB7, BLOC1S3, CELF2, THTPA, RNASEH2C, SEPTIN11,
ZNF700, ZNF696, TTC24, GTF2B, BLTP3A, INTS14, STX8, NSD2, DCAF8, EMC6, FGFRL1, SLURP2, ABRACL, PFKFB2, NFKBIZ, PHOSPHO2, FOXP4, DNAAF10, AVL9, INKA2, ALKBH3, ZNF516, L3HYPDH, ANKRD18B, DENND2B,
CLK4, ZNF460, UBASH3B, IGLV5-45, CHD9, PDE7B, LEMD3, MGST3, CLSTN2, PGBD1, HSPA1L, MAFK, CD22, VKORC1L1, ABCC11, CRISP3, CDKN2B, SLC36A1, KRT80, TNXB, MTARC1, MTM1, THAP12, MAPKAPK5, LOX,
GAK, PCDH9, TEX30, CAPN14, ZFP3, INMT, GINS4, EIF3D, MTCL1, CA13, SP8, RPS8, GFOD1, SPATA2, ZNF697, ATP2C2, TSEN15, CEACAM7, HOXA3, PAPOLG, TMED3, SMAD5, GARIN2, PGM1, CIB2,
YWHAB, ANXA1, HNRNPA1, SP140, FBXL12, SV2A, C10orf143, CACNA2D3, DGLUCY, PATL1, BDNF, PYGB, PLEKHA3, EXOC3L4, TBK1, DMWD, ALDH3B2, NAGS, PTTG1IP, COX7A2, AQP7, POLG2, SLFN11, ICE2, RHCE,
COG7, RPF2, NUP214, FUT2, CDC25B, MIIP, NAA50, TRIAP1, GRAMD4, GHRL, ADRA2A, H2AC20, LTF, NDUFB2, MBOAT2, TUBGCP4, SLC48A1, SLITRK5, HEXIM1, EEA1, EXOSC6, AMACR, PLCE1, HSPA6, SERPINA9,
ZMYM3, RNF151, SNAP25, KCNJ13, CLDN12, EDRF1, SLC25A43, EIF3K, PLAU, ZNF584, SCLT1, SLX9, ANKRD45, ARL16, DDX39B, YIPF3, ABCG2, TICAM2, CUTA, PEX10, EIF5A, SMG1, GPR143, C1QTNF7, MRPL28,
MIGA1, AMIGO2, ZNF497, H2AC12, LMO7, JKAMP, BAG1, NOL9, APAF1, PPM1L, PPIL2, AKAP3, PPIB, TUFT1, MICOS13, CCDC157, UBAC2, VPS25, NAA60, CBX4, CMC1, TRIM25, LYPD5, SFRP5, TM2D2,
STRN, CA2, HADHA, DCP1B, OSTF1, KPNB1, SLC12A4, PSMD13, RBM17, RSRC2, SNAP29, COL12A1, COL11A2, DAW1, HCFC2, LAMA4, RNF111, JCHAIN, GDF9, MEX3C, SAMD9, GPR137C, NDUFS4, LSM1, NOPCHAP1,
EED, PROCR, NADK2, KCNJ16, E2F7, LAMB1, TEX264, PBLD, TMEM38B, RAB9A, CDIP1, FILIP1L, PRKACA, CEP70, ZNF622, HOXA4, SLC26A4, RUVBL2, GOLPH3L, ZNF329, ZNF235, RNPEP, H2AC4, EGLN1, SYCP2,
SEMA3A, MAGEH1, MYO1G, FNDC1, MACC1, LRRTM3, LTO1, HMGCL, PEBP4, PIGA, PTPN14, MTUS2, DENND11, DAZAP2, ZFPM2, NDUFB11, PLA2G2A, CFL2, CORIN, ACACA, LPIN2, COQ9, PREB, KDF1, SMAD7,
ANKRD39, POLD4, STK32C, DPYS, COL4A6, AP4M1, RXYLT1, YWHAZ, KGD4, THBS1, EFNB3, TRAV22, ANTKMT, IL22, NRTN, TCN2, CEP97, PALMD, ACAP1, PAQR4, BICDL2, GSN, C12orf57, CEP20, AQR,
OVOL1, SPX, MPHOSPH10, FTL, BRAP, SCGB2A1, SRSF8, PNISR, GALT, FAM24B, HRCT1, RBKS, NOL6, MED9, MARCHF1, UBE3A, GNG2, MRPL4, TUBE1, CHAT, TRMT10C, IL6R, CC2D2B, WDR75, DPH5,
GRIK2, VIL1, COL4A2, CCDC18, STRN3, TLR5, MT-ATP8, PIN4, ZNF749, PNLIPRP2, GJC2, ZNF114, NME9, PHF12, DCLRE1A, CKAP5, KLK1, DTYMK, IKBKG, XPA, COX10, CNIH2, H2BC12, KAZN, WWTR1,
AHNAK, TMEM63A, ARAP1, PEX12, SLC43A1, SMIM26, NUP205, TUBB3, SMC2, MCM4, MORC3, ICA1, SIPA1, KIAA1191, PTPDC1, NOTCH1, NRBP1, MAGT1, PGBD2, TRMT2A, PTGER3, ATG14, ZNF439, ISX, UBTD2,
GNB1, EBAG9, SYT14, COL25A1, GJA4, GTF2H1, NOL3, LOC441493, ZNF528, ETV2, HILPDA, ZNF175, NKD1, CAPSL, EEFSEC, ANXA2, SAT2, PGCKA1, COQ6, XRCC2, GABARAP, KCNQ4, GNPDA2, GPSM3, ANO10,
CISH, ERAP1, XPO1, ATE1, FAM131C, EVI2B, XRN2, SYS1, RGL4, RAB36, CCDC28B, RABGAP1, DLG4, PSIP1, IRF2BP2, AADAC, RTEL1-TNFRSF6B, ZNF346, TP53INP2, FAM120AOS, EIF2A, SMARCA2, TBC1D20, ARHGAP11B, IGHV4-30-2,
TMBIM1, MSLN, PACSIN3, ESRP1, ZSCAN2, ZIC4, SLC35A5, CHRNA7, KIFC3, FAM169A, RALGDS, EGR2, PEX2, PANK3, MRPL52, PPP1R3D, SRGAP3, FSAF1, FAAP20, LMOD1, DOC2B, SECISBP2L, F2, PLA2G12A, RNF44,
RNF186, ZNF256, TAF1, ZNF513, TMEM260, TMEM121, ANKRD33B, SLX4, IFITM1, ENPP5, C1orf53, HDAC4, AP2A2, SNX18, ZNF83, PPA2, MRTFB, SCD5, ADIPOR1, PRELID3A, ADAM17, ZBTB11, MFF, NBEA, FYB2,
ZNF43, CHCHD4, CHMP4C, DDX10, NDUFS8, KRT19, CPM, DEF6, FGFBP3, SCD, HMGCS1, PTPN2, ZDHHC7, POU2F1, TBC1D5, PCNX4, PSME3, C1GALT1C1, FKBP14, CDCA7L, SERINC5, DEPDC4, IRAK1BP1, BRICD5, LARGE1,
UBE2D3, EPB41L2, ZNF792, CDK6, MGAT4B, COMTD1, NPTX2, ZNF750, PEA15, POLR2K, KCTD6, HAGH, UBE2J2, PRR5-ARHGAP8, DPH3, TIAL1, CD5L, BAIAP2L1, LRRC49, RPTOR, MTMR8, EARS2, ARHGAP33, C9orf43, SEMA7A,
HELLS, COL7A1, MAP1LC3B, KBTBD6, DNAJA2, FSD1L, SPIRE2, ETV4, PPP1CC, PRKAG3, LGALS8, GPR141, CYP27A1, PAXBP1, ZMYM6, SAMHD1, SFXN2, FKBP11, ATXN1, TMPRSS15, ETFA, KCNT2, CCDC69, ADGRE3, GPR155,
STK16, RPGRIP1L, WDR76, HELB, RNASEH1, GLT8D2, GAPDHS, SMOC1, MT-ND4L, PEG3, GGNBP2, OCC1, BACE1, PCCB, C17orf58, CLINT1, PLIN5, DKKL1, GSR, ANKRD42, LIMS2, PIK3C2A, C1R, FOXL2, ITGB3BP,
LAX1, COA6, NEK1, PDCD10, SRSF2, TNNC1, MCOLN1, CAPN11, MTG1, MACF1, NHP2, GIGYF1, BFAR, DRAP1, PWWP2B, NOL8, PRIM2, NAALADL1, ATF7IP, ATP6V1G2, SERPINA4, PPDPF, UBQLN3, CHIC2, NABP1,
ZNF212, MAK, RNF115, PTGER1, MLLT10, CILP2, BANP, AANAT, RNF223, DCST2, MX1, ACER1, TMX2, NINJ1, MVD, SKIC8, SULF1, MAPKAPK3, SARNP, RGS10, SUGP1, SCYL3, PRMT9, GMPS, HIKESHI,
TMSB15B, UBE2D4, HSPBP1, TRAJ41, ZNF30, EPRS1, GORASP1, TOP1, TEX55, PRADC1, CITED2, RYK, KRT5, CP, FANCL, ZNF559, TMEM243, CDC42, SLC36A2, PHACTR1, AMDHD1, HHEX, ZBTB8A, PCF11, OSMR,
DSP, GTPBP6, LMF2, TMEM170A, IVD, OGFRL1, ELK1, STK38L, GPX1, ROCK1, PPP2R1B, CDH8, CSNK1D, BET1L, EXTL2, GADD45A, KRABD3, INTS7, SNRK, PNO1, LAYN, NUSAP1, AKAP17A, P3H3, RTL5,
TRAJ56, RRN3, TNKS, SHE, MCM8, PRSS50, TRPC3, CTSV, CDKL4, LRRC75B, GPR19, STX19, RBM27, POLL, SS18L2, AVEN, WDFY4, CPD, BIRC3, VPS8, COPA, RNF25, ZNF70, RGS20, TEX35,
PRKACB, GIMAP2, DYNLRB2, SLC26A7, SRSF9, KCNK1, JRK, MAPK13, CDC6, ZNF395, ASB5, NSD3, TUBB2B, OR10H1, ZSCAN10, MPZ, ADAM8, DCUN1D5, MIX23, SEC14L2, STK10, ZDHHC24, OR13J1, TRGV5, GANAB,
EIF3E, TP53BP1, MACROH2A1, EXOC6, USPL1, VPS26B, GNA14, NTAQ1, MAP4K4, GTF2H3, TFE3, CALD1, PUS7L, TRIM41, CNTNAP1, DPF2, SLC37A2, FARSB, GPN2, EPB41L4B, PROSER2, FAM3B, RELN, PSMD9, CYP1A1,
DLX5, P2RX7, ASB8, CYB5R1, SUMO3, SNRNP200, SH3TC2, CSNK1G3, HOMER3, PRH1, BEST3, FKTN, COX4I1, KAZALD1, CXCL16, POU3F1, TMEM147, TMEM39A, RBM43, FBXW9, TAGLN2, CD79A, LTN1, IPO9, SLC30A9,
CDC37, TFIP11, CENPBD1P, CRTC2, RCCD1, CYBB, CIC, LIN28A, TRMT1, ZNF112, USP35, MTR, KATNA1, DYNC2I2, SPSB2, AURKAIP1, AKR1A1, TMEM214, MOXD1, COL27A1, EIF3H, ANKS4B, SKIDA1, ZNF496, EXPH5,
NDUFA11, SLC35G1, MRPL2, TNFRSF25, FMO5, SHB, KSR2, MYRF, ZNF574, GFM1, CENPA, TNFRSF14, TMED2, DENND4C, LRPPRC, CD164, NADK, CYB5R3, ZSWIM5, PRSS22, AGTRAP, RAC2, BRIX1, TCF7L1, COCH,
SEC62, CISD3, RARS2, PTGER2, CCDC12, NBPF12, OTUD4, CYP2E1, B4GALT4, SNRPD2, STRADB, DTD1, MRPL54, ARB2A, TEAD3, SEC22A, RPL26, SLC2A6, SLC61A1, PRICKLE2, NAV3, SLC25A35, CCNB1IP1, MPEG1, C2CD5,
SYVN1, FUT9, METTL25B, S100A1, CYP4F8, TLCD1, ARHGAP35, FBRS, L1CAM, EDC4, LUZP1, TEX48, COPE, FLT3, GEMIN6, A2ML1, VAMP8, HSPA2, CRADD, PHC1, PIK3CG, SLC38A8, ECH1, KLKB1, LRRK2,
ZC3H12D, LSM8, CMAS, RPLP0, SFR1, FBXL7, MICALL1, UFSP2, PSPH, CEMIP2, ZNF610, CNGA4, PCSK5, WDR81, PDE4C, SNF8, CSRNP2, MYO9A, CD58, ATF6, ALKBH6, TRMT10B, GPBAR1, IL5RA, LSP1,
SUPT16H, BTBD2, BABAM1, MATR3, RPS6KA4, FAM229B, ELP5, CFAP221, LGALS9, FASTKD3, RNF6, DOP1B, RBAK-RBAKDN, AHCY, LYSMD3, DECR1, PIAS3, ZNF521, AKR7A2, FBF1, CCDC124, PERCC1, CACNB4, DPH6, KRTAP2-3,
ZFHX2, CACNA1S, PHLDB3, CIB1, LHFPL2, VIT, TIGD4, MAPK8, RUSC2, FBXO41, ANK2, SEL1L, PODXL2, FLVCR1, SRP14, CEBPA, FAM117A, CFAP418, EOMES, NAA25, DISP3, TRAPPC8, MED6, FAP, PCYT1A,
C14orf119, SLFN5, LRRC31, TOR1AIP2, GREB1L, PPT1, OR5W2, GLCE, GRK2, VEZF1, ZNF410, TEP1, HDAC9, POLR1E, CSAD, CCDC9, RFC5, HIRIP3, GUCY1A2, RANBP6, SLC39A3, SIPA1L3, LY86, NUDT18, IRAK1,
NSMCE3, ZNF503, TEDC2, PLEKHG4B, H2BC15, AMIGO1, GNB3, IGKV3-11, COL9A3, RGS19, GLB1, GDPD4, REEP6, ST8SIA2, CCDC85A, ATOSA, ARPC1A, CLTCL1, GLRA3, PRICKLE4, CXCL13, PSMD5, PAPSS1, LRRC75A, KDM2A,
AGL, DNPEP, CD2BP2, STARD10, PPP1R14C, ARRDC3, KIAA0319, PPP1R3E, SLC2A4, SHISA4, CNBD2, AREL1, SEC16B, PPCDC, COL1A2, CDC50B, DDX60L, MCUR1, ZSCAN16, CNGA3, ABL2, XIAP, SARAF, SLC8A1, TRIM66,
NFYB, ABHD2, TRAF3IP3, SIRAL1, PTS, TMSB10, TMPRSS13, BRD8, GMEB1, LURAP1L, ANKRD6, COASY, XKR6, ACTR3B, NCBP1, SRSF1, BZW1, ARHGAP1, FSTL5, ZMPSTE24, TMEM141, ABCD3, LMBRD1, CDK8, GOLGB1,
NT5DC3, TIAM2, CCDC85B, HSPB2, IFNAR2, RNF185, ITPRIP, JAKMIP1, ATP8B3, TGFB1, KLHL14, RASL11A, ANG, ARHGAP27, CIMIP2C, EIPR1, ARHGEF11, RINL, HNRNPA0, RSPH3, SLC43A3, CEP19, PADI4, POGZ, HSPB1,
NEUROG3, BAZ1B, TSPAN17, RFFL, PPME1, EML6, AURKA, CLIC3, TEAD2, WDR26, SALL4, MRPS34, CPSF2, SRCIN1, FAM3D, OR7A5, CFAP96, SDC3, ARMCX6, FIZ1, NAT9, VPS35, IWS1, LCA5L, INSM1,
TRIM4, IPO13, PFDN1, ARMC7, GTPBP10, PRMT2IP, TMEM229A, ASXL3, ALG10B, TMEM37, ZNF879, CLCN5, UPP2, NRK, MTHFD2L, N4BP2, SH3TC1, SAP25, CACNA1I, RGCC, SMAD4, CDC42EP1, LYPLA2, MTRES1, DARS1,
FAM174B, ZNF25, CSRP1, PLEKHM3, LDB3, CDHR2, RSPRY1, TMPRSS12, IVNS1ABP, SMU1, ATP5MG, MOSPD3, ARMH4, BAD, CCDC34, PDIK1L, CRYGS, SGO2, PTPRS, IRGQ, CCDC125, CDK5RAP2, SDHB, FPGT, PPARG,
MYH6, SLC9A2, TTYH2, CNNM2, GJB6, IRS2, TUBG2, GSTCD, NXT1, UQCC4, CARS2, CSF3R, DPF1, RSBN1L, CARMIL3, PRR12, CCDC88C, ZNF625, SPRR3, GPLD1, PGAP2, S100A2, TUT7, ABHD12B, DAP,
HAMP, FAM174C, ZNF597, RNF180, GRPEL1, CTDNEP1, ILF3, SKP1, ING1, LRRIQ3, WDR70, MAP2K3, FAM222B, SOCS3, TSSK3, SENP2, MRFAP1, ZNF569, RPS24, RAB11B, PLEKHB1, FHIP1B, ASIC1, KIFAP3, TP53I11,
RPRM, YBEY, KMT2C, THG1L, C19orf73, SLC9A6, NMRK1, RBM10, SH3BP2, GBA2, NRDC, RGS3, STEAP3, CWC15, MAMLD1, CDADC1, TTLL2, ZDHHC18, CTBP2, ZNF736, EP400P1, NME7, YIF1A, SIX4, NBR1,
FRAS1, CCSAP, DPYSL5, TOX4, KICS2, CDIPT, PRPF8, DCAF10, IGFALS, TXLNB, ELAC2, DDX19B, FOXO6, EDDM13, CFAP74, PPP6R3, DENND6A, PPHLN1, DCLK2, BRAT1, USP12, ESRRA, ZNF57, MAPK6, MNMIP1,
DENND5B, EDIL3, KMT5A, COBLL1, SLC35E3, GLA, CEP170, COBL, IGKV6D-41, AK5, BFSP2, MATN3, SLC35E1, MESP1, DMRTA1, PITPNC1, ACP3, HIPK1, H2BC9, RASAL1, SLC25A3, PLOD3, TMEM165, LMX1B, ANKRD12,
STK26, CTDSP2, IL2, RRAS, KLC4, CXXC1, OAZ3, NRAS, RGS14, HRK, ZBTB4, LOC402624, EIF2B2, MAN2C1, FECH, C2orf92, PPIH, CRYBG2, URGCP, SLC2A3, RCVRN, NCKAP1L, PIGM, CA8, ZNF592,
TMC1, RTCB, ZC3H7A, FAAP100, NDC80, RPA3, DISC1, IRF7, SGIP1, STING1, CFAP36, GSDMD, G6PC3, CYP4F22, MPHOSPH9, ZNF320, GABARAPL2, ELOA, PLEKHA7, HSPB6, MDM2, ABI2, BAG6, UBOX5, CYGB,
CPT1B, STAG2, TRAF2, AGRN, KIAA0930, LRRC47, PLAAT3, COA3, PPFIA1, OCIAD1, C1orf116, UBA52, POLR3E, EPS8L3, APEH, UBE2Q1, CHAC2, ATN1, SLC23A2, ADGRE5, SEMA6C, POLR2J3, TCEAL9, EXTL3, PPFIBP2,
CFAP141, NAP1L4, SURF2, FBLIM1, POLE, LRRC34, POPDC3, TRMT5, GRAP2, SYPL1, TATDN2, RAD9B, LOXL4, FAT4, ABCA2, ZFP36L1, ATP8B2, MYEOV, APP, WIPF2, EXOC2, MFHAS1, IGLV8-61, IDH3A, NPTN,
SAXO1, BCKDK, ZMIZ2, RCSD1, KLHL35, SLAMF1, RNF152, HADHB, PPT2, AKT2, SRSF7, SH2D2A, FUT7, CORO1B, LGALS4, FUT6, CSTF2T, ANKS3, RNF24, NTAN1, ZNF438, ME1, ZNF232, EFEMP2, ARMC3,
SCNN1G, ENDOD1, C3, ATXN2L, FN3KRP, WIPI1, LGALSL, ENOPH1, HEATR6, FAM193B, DDX17, ATAD2, MZB1, PTPN23, LSM11, NR2E3, GAPVD1, HAPSTR1, KLHL8, TBCC, FAM32A, SRGAP2, CPA3, WNT2, M6PR,
PAPLN, ARHGAP11A, NCAPD2, MOCS2, SLC25A46, ARHGAP9, FEZ2, PIK3IP1, DVL2, FCHSD2, CTU1, NOD1, TMEM50B, PARN, ARPC5, PTPN11, FAM185A, AGPAT3, CYCS, WHR1, GDAP1L1, ASTE1, MTRNR2L8, P2RY1, PPIL1,
NOP14, LDHD, AKT1S1, C21orf58, TMEM237, NUDCD1, PDGFB, ALG1, FXR2, ITGB3, TPST2, STAG1, CCRL2, WNT11, ZBTB8B, CALY, WDR7, PCLAF, ORAI3, LHX4, DDX39A, SBNO2, HOPX, IQCE, FUCA1,
CPNE2, ZFP57, GPR160, MRPS12, DDX31, TMIE, NRBF2, ARL6IP5, NRXN1, BSND, MMP15, KLHL21, LUC7L, MMRN1, TMEM43, ZNF691, RECQL5, GRM8, POLR3H, SMG7, TRAJ33, ZNF8, ITGA8, RAB28, NEK8,
MX2, PRXL2B, ZNF276, VAMP3, TPM1, RANBP10, HLA-DMB, ZNF791, H2BC17, ANKIB1, CIMIP1, H3C1, TOM1, CPLANE1, DNTTIP2, TBC1D10A, SH3BGRL2, PPP1R3C, TMEM143, SLURP1, PAWR, NUDT9, DCP1A, SOHLH2, RIMKLA,
SIRT3, JMJD8, FLOT2, MIEF1, MPRIP, H2AC11, EPCAM, SRRM2, LRFN5, TRAJ46, ZNF837, PARP2, COMMD6, ZNF226, LIAS, ZNF583, PDCD4, PLXND1, NXT2, RPL8, STS, POU6F1, TMEM101, TBC1D4, TBL3,
LPP, DMBT1, SFT2D2, MFSD11, HEBP1, MTUS1, ZGRF1, MRPL30, FBXL18, PGF, HIPK2, ANXA6, RAB3D, CLDN16, TRIM22, COL6A1, GPBP1, AVPR1B, CST1, NUFIP2, EFR3B, EXT2, TMCC2, RANBP2, RAVER1,
ELMOD3, BCORL1, NFU1, TTK, TRMT44, GALNT1, TPT1, SHMT1, RBSN, KMT2A, KLF7, PIK3R5, HSDL2, ISG20L2, PXYLP1, CSK, ARAP3, CFAP276, NSMCE1, EGR1, SENP3-EIF4A1, CD4, DLEC1, FAM227A, SH2D4A,
ZNF165, ZNF618, TTLL11, RBM45, PGS1, LAMB3, TUBG1, TRIM14, EPB41L3, SSBP4, DAPP1, ENOX1, PHTF2, TNFSF15, C20orf141, ZNF555, PSD4, ABCG8, EXOSC3, RAB5IF, IQCK, RTL8A, NOP9, USP9X, CCL11,
TCAIM, JMJD6, MRPL39, RPL6, STARD5, KCNJ6, MYO5B, PIBF1, VTA1, NKX6-1, METTL26, ZMYND15, SIAH1, DPH2, MLYCD, KSR1, MT-ATP6, SAMD4B, SOCS6, SRP54, OPN3, TUBB4A, NEK4, HSPA1B, CALHM1,
TAGAP, IFT46, TNFSF10, CATSPERE, SF3B1, TCP11L2, SELENOW, PBRM1, MLH1, APOM, RTL6, ZNF747, MYBL2, LSM5, GGCT, RAB14, IGF1, DDX42, TIPRL, SLC25A42, EMB, SLC29A3, GET4, CHP2, ZNF730,
RANBP1, PTPRJ, KRT72, ZNF786, NEDD4L, ERLN, AKAP8, KIF11, INTS8, NR2C2, ZBED4, MT-CO2, SLC35D4, VWA3B, PRSS27, NFYC, NCKAP5L, PTPN22, SERTAD3, CHID1, UTP15, TRAM1, STIMATE, TTC23, MERTK,
ITPR1, CAMTA1, MSS51, NDUFAF8, ZFAND2A, XTBD1, SH3YL1, POLR2C, HMGCR, RIMS2, CD82, CATSPERD, LIX1L, MCAM, CGN, ERCC8, ANKRD36, PDPK1, ENDOU, ADCY3, DEMA1, IDUA, TRIM2, ZNF324, TAPBPL,
L3MBTL3, NOP56, INTS6L, HNF1B, CHD4, PPP1R21, GLRX5, WDR41, PARK7, SETDB2, PNPO, ART4, TAF5L, SCRN2, BEST1, PNPLA2, ADRA1A, FMC1, CLIP2, FRRS1, LBR, EIF4EBP2, ELF5, HSD17B12, SEMA3E,
CAGE1, INHA, C9orf152, WDR27, ZNF784, RAN, ULK4, MATN2, SCRIB, BGN, ZNF182, SACK1B, GJA1, FGF1, FBXO22, MYOF, SPPL3, SEPSECS, SERTAD2, ZFP37, POF1B, RGS5, RSPH9, HSPA4, CDR2,
TBC1D7, ZNF628, GPX8, ABHD18, CORO1A, SLC34A3, MAP4K2, ZNF596, TRIM52, NCBP3, ANKRD18A, TRAJ7, GEMIN8, TRIOBP, NR2C1, PTPRCAP, OOSP2, CNTROB, C11orf24, OGDH, GFY, NELFA, KATNAL1, UIMC1, NMT1,
SYNE4, SRSF12, SCN9A, GABPB1, KLHL32, TMEM177, PES1, TRAPPC11, AMOTL2, PALB2, GLS2, MECOM, CHD3, WDR62, COL6A3, FOXH1, SLC22A6, GCNT1, RLN3, CDYL2, MRGPRF, PRCC, GNB1L, SLC25A29, TIMCC,
BRD3, LYZL4, SNX21, HNRNPH2, MCCC2, NUDT16L1, CLCN4, DEPDC5, SPG21, TSC22D1, ZNF484, DIS3, TMC4, PDCD1, RRM1, KLHL23, TTC1, PIK3CD, PUS7, RPL36AL, BRWD1, NUCLEOLIN, INF2, ACVR1B, DAXX,
IHH, RPS4X, PAX5, GPR137B, FAM156A, TP53INP1, PRSS35, CTSH, PDIA3, CLSTN3, MGP, RCHY1, HELZ2, MFN1, LRP10, EEPD1, MIB2, DDX20, RCC1, PCDHB9, OR4K5, JAG1, CXCL2, GHITM, SPATS2,
CKS2, LSM6, PACC1, ACAT1, TTC4, CD48, C5AR1, GPR39, PPP4C, KCNV1, ZKSCAN8, COMMD1, ATP5PO, WDR47, TVP23A, LCTL, ZNF404, NUP160, DESI2, USF1, HBEGF, ENTPD4, CLEC9A, C16orf46, ID4,
CCDC68, FAM228B, AIMP2, HSBP1L1, TMED1, PURA, PLCD4, POC1B, P4HA1, UNC45A, FNDC11, FZD2, MFRP, IGLV1-44, EIF1AD, FGR, PPM1N, ANKRD22, CHMP1A, KANK2, KIF14, RPL37A, YIPF4, CEP41, TMEM256,
CFAP95, KRT16, MLLT1, FADD, BST1, ERVK3-1, CLN8, BACE2, ZMYND11, SLC7A6OS, PELI3, CXCL8, PCSK7, VPS39, DALRD3, ICAM3, HSH2D, VIPR2, PPM1M, LINC03040, MYSM1, GPD2, BRME1, TTPA, RELL2,
MRPL32, PSTPIP1, PHF2, DHCR7, FCRL4, ZSWIM2, CTPS1, LAD1, ACTL7A, FBXO16, SASS6, IL10RB, XPR1, ALDH3B1, ROM1, CD96, GCA, STK17B, RBM3, TFAM, KDM5A, TNNC2, ZNF451, SPTBN1, CPNE7,
H2BC3, MT1H, ZNF737, ZNF511, PRUNE1, TRIM5, TWF1, MACROH2A2, H1-0, MROH7, FAU, BCAR1, RNF122, ENGASE, QTMAN, FCRL6, DOT1L, RBMS1, CHURC1-FNTB, FCHO1, POLR2M, PRAP1, ERBB2, TRMT13, CBX1,
ATF5, PHF10, KCTD7, PC, CYP7B1, SEMA3B, TENT5A, TRAPPC1, PTK2B, SCAP, ABCC9, QPCT, TRIM56, IER5, TXNRD2, CELA1, TSC22D3, UTP20, PRUNE2, HOXA2, MCF2L2, EIF4H, H2AZ2, LBHD2, PKHD1L1,
KIAA0319L, SPTLC1, IRF9, ARMCX1, HSPA14, SETD2, FBXL14, ATG5, CLP1, GRK5, GSX1, CITED4, CHLSN, AQP6, ALKBH1, KIF22, INVS, PRPF6, FYCO1, FBXO42, POLA1, GPR18, ARID1B, LMLN, MRPS9,
CFAP45, GPRC5B, UNK, SORCS1, CAMSAP1, FBXO45, MEI1, SCAMP1, THRB, SLC46A1, CLASP1, NKRF, ACSL3, EHHADH, MID1IP1, SLCO3A1, SHOC2, SMYD2, THAP10, RBAK, SRSF4, EIF1AX, PCARE, MS4A3, B4GAT1,
E2F5, NUP98, KIF16B, PDE1B, DENND1A, SNRPE, C11orf96, SLC17A7, NACC1, APOL6, CBLL1, DYNLL1, R3HDM1, UBL7, CDC26, VPS13A, SPTAN1, SNX3, ASF1B, GPT, KIF21B, ADGRF3, CTIF, SNRNP48, PIEZO1,
HTR3A, TTC32, LRATD2, VPS53, C6orf89, STRADA, EMC4, RFC3, IRX4, PLOD2, SLC25A25, NARS1, SAT1, PPFIA2, DVL1, CACNB3, SPRY1, AMPD1, UBE2C, PSMB5, CELSR3, ABHD13, GALNT8, MUS81, ATAT1,
CD37, STPG1, GAS2L3, CLCN2, TACO1, TLCD3B, TTLL4, PI16, MTFP1, KLHL2, SEC11C, CXorf58, NDE1, TDRD7, IL20RA, STN1, ATF4, TP53, ZDHHC15, PSMA8, E2F6, ZNF544, SNTB1, IGLJ3, MIER2,
RNASEK, CNTFR, NME4, CYP20A1, PARP10, ZNF746, S100A10, C22orf23, IQGAP3, BCL2L2, TARDBP, SLC6A6, ENOSF1, SAPCD2, FAM20B, GRHL3, CALHM4, DNAL4, TRIP13, PROB1, ZNF280C, MYADM, MSRB3, SHCBP1L, PLCD1,
PLEKHN1, RBM28, ZNF317, PLAAT2, SCARA3, MAML3, COMMD8, PSMC3IP, CDC73, ZNF263, XRCC4, PPP3CB, SIRT2, PVR, SPR, STX16, CD276, MT-ND5, MARCHF9, PDE8A, LMBR1L, LCN15, HJV, ADCK1, FBXO48,
RPL12, CRTC3, FAN1, TPPP2, ZNF215, FAM187A, GNAI2, MCIDAS, UBAC1, CHCHD5, BTK, BMI1, TRPC1, GNMT, TMEM234, THBS4, FNBP1, IRX5, OSGEP, ACTL6B, DBNL, FER, PLXNA4, SULF2, TBC1D16,
LPCAT1, STX11, CDK5, TIE1, DRAM2, R3HCC1, UBA7, RMDN2, GAREM1, SPAG17, VGF, ANKHD1, CCN5, CASP9, PRKD2, SEZ6L2, SLC9A4, ZFP62, SOWAHC, POP4, DYRK1A, CCL27, GSS, TOPBP1, WDR5B,
PLLP, UQCC1, PSEN1, GMPR2, DEPDC1, KRTAP10-8, RNASEK-C17orf49, SLC19A3, GMPPA, RNF227, TTC31, NMNAT1, ZNF687, IGKV2-30, SAMD10, SMARCD1, KLRG2, SNX5, ODF2L, TXNDC15, CGGBP1, MAPK1, ZNF277, BMP7, RRP15,
RBBP7, AHDC1, PRRG2, ADO, EPHA3, TNFRSF21, EEF1D, AP2A1, SRPK1, RAC3, PSMA5, ATRAID, MBD2, LSM14B, SLC39A10, UBA1, TMEM94, PANK2, TRAJ12, CAD, TRAPPC9, CAPN8, OLA1, IKZF3, CSF2,
NXPH4, IGLC3, SHH, RFESD, BCAS1, PDE4A, SAG, CDK2AP2, HAUS8, TESPA1, IL22RA1, SPATA18, NHSL1, RAB35, TPR, GALNT18, MTRNR2L1, TEX2, TTC16, UHMK1, MASP1, ABL1, HIGD2A, MYNN, RASGEF1B,
CLPSL2, PLB1, CEBPG, FBXO27, TXLNA, VIPR1, USP42, PSMF1, GSTO1, PFN4, ZNF326, SLC37A3, MAP6D1, FZD1, MOB3A, GALR2, LARP1B, LPIN3, USB1, SNRNP25, ABHD5, TAF7, TRIM32, C8orf76, PRR11,
GFM2, ERMAP, EID3, DDX49, CCDC187, MOGS, CLPB, OAT, TMA7, ZNF646, IGFBP3, MSL3, SOD3, SMPDL3A, DYRK4, POFUT1, IGFBP5, KHDRBS3, LHFPL5, ZC3H10, IQGAP1, UBE2H, CENPI, PRR34, DPY19L1,
CD40LG, PSMB3, HSPA5, ZNF831, SH3RF3, PLA2G15, AARSD1, WDHD1, ZBTB43, ERLIN1, ZNF681, SARS1, PRRT1, UMODL1, ZG16, LCMT2, TNNT3, ZNF79, UBE2L6, RGL3, ENTR1, JUND, ZW10, ZNF808, SKIC3,
SIRPB2, PRR13, CEP76, PHF11, AGPAT4, CCDC169, PIK3R1, PLXNB1, CRPPA, FCF1, ZFX, RAB11FIP1, ZMAT4, LONP2, SNORC, CCDC83, PTCD2, IDI1, SVOPL, TMEM275, PFKL, ZC3H18, CNTLN, ZNF391, BATF,
MDK, TUBA4A, STPG2, ETS1, PTPRD, COMMD3-BMI1, NFYA, MARCHF4, LASP1, TNK2, LRRC74B, SLC16A1, ZBTB6, TBC1D22B, SH3RF1, CRY1, TMX3, EME2, ACOT13, CD248, PSMC1, SIVA1, MED22, CBX5, TRAT1,
HTT, DDX25, SLC47A2, COA1, CDKAL1, ZNF44, ELOVL3, INSIG2, SMIM35, PLA2G4C, CD6, POLA2, TLCD5, NPFF, TMEM198, SMPD1, ASH1L, DUS4L, ACTA1, LOC102723971, IL32, EEF1E1-BLOC1S5, FAM221A, DNLZ, SH2D5,
EML2, PCDHAC1, PTPRN, STMP1, IGKV1OR2-108, SENP5, C1orf210, PATZ1, FBXO7, GCNT2, CAPS2, PLEKHA8, SELPLG, CCNG1, KAT14, KPNA1, TRIM33, PIP4P2, NDUFAB1, GTF2IRD1, TIPE2, SCIMP, C19orf38, ZBP1, MRTO4,
P2RY12, FAM89A, UGT1A1, TSSC4, KIF26A, CPLANE2, PPFIA3, FBXL19, TNRC18, SLC1A1, CDK5RAP1, ADAM15, C17orf100, ADAMTS18, CEP295NL, METTL15, ADGRL1, COPS6, EXOSC1, WDR38, CCT2, RIOK2, SVOP, GAPDH, FAM240B,
TOMM7, TTC39A, SERPINB9, WDR74, CALR, FBXL13, PCK2, ZNF143, KDELR1, TEX38, INO80D, C19orf44, SNAPC4, ARPC2, LAMTOR1, UBE4B, TRIQK, SLC66A3, FERMT1, SORBS2, PSKH2, KCNK10, RIIAD1, DAG1, SLC16A3,
DDX51, CDC42BPG, PDK4, HPS4, ACTR1B, BTBD1, NR2F1, SPCS1, HOOK2, CLEC7A, GIT2, BCAT2, QARS1, OTUB1, MUC6, FAM13A, CARD16, ISCA2, ACVR2B, ATP13A2, PRR5, GPX4, HSPA4L, LRRC8A, RPUSD2,
MOSPD2, CHMP2B, SMG6, SLC38A9, CLCC1, TLR8, FBXO33, COL1A1, IGFLR1, SCGB1D2, CPSF4, IGF2BP3, COMMD5, ELOVL1, MAP1LC3B2, DKK2, FAM171B, VPS9D1, ZMAT5, ULBP2, TMEM220, SCG5, MAPK7, NPDC1, BUD13,
DYNLT3, PRIM1, SLC41A3, KLF5, ELAVL3, KIFC2, OPA1, IL4, MAX, YPEL2, NDUFAF2, CEP120, ASXL1, ARHGEF10, STARD6, XRCC5, IPO4, SASH3, GFPT2, EGR3, FGF9, UQCR10, EIF2S2, MYO10, TSPYL2,
ZBTB5, TUBA1A, ZCCHC2, ACTR2, LRRC8C, IDH2, MYLIP, MXD4, SYP, PPIL3, LYSMD4, SIRT5, PER3, NCDN, HCST, IFT52, PADI2, TMEM160, ANTXRL, TMEM263, EIF2B4, TMEM222, MYBL1, RFX3, AKNA,
SPC24, SLC41A2, PRR15L, CDKN2A, CLN6, BYSL, IGKC, TAF1A, ARFIP1, PLAG1, HSPB2-C11orf52, FBL, GBE1, SLC25A19, SLC2A14, ATP6V1F, CTHRC1, SACK1G, CALCR, SOX2, TUBA8, ESAM, RPL11, TSGA10, IGLV2-8,
PAFAH1B2, KRTAP10-4, WDR91, EMX1, SREBF2, SIT1, C11orf68, LLGL2, CETN2, NEXN, TBCK, CYTH4, ACOT9, DHRS1, PANX1, ECEL1, SLC6A4, GBX1, ADAM29, FHL2, CERT1, CDV3, UBQLN2, TRAJ2, DNASE1L1,
DLG1, RAD23A, LRCH4, FOXRED1, LMTK2, PACS1, PPCS, NAXD, GNL1, FABP2, ZZEF1, CBL, EMC10, EEIG1, CTTNBP2NL, HPSE, HECTD2, PKIG, COQ3, COTL1, EFHB, DGCR2, ZNF524, WSB2, TNFRSF13C,
FRS2, DDI2, NAA16, ABCA1, ZNF449, MLXIP, RBM6, SLC39A2, C12orf60, ARHGAP42, ITGB7, POMT1, SLC66A2, EXOC5, SYCE2, LRRN4CL, RAB11FIP2, COX6C, MANF, BIN3, CRELD2, COPS3, LARP6, PLAC8, NLRC5,
NBDY, BCLAF1, VPS50, IGSF3, SSX2IP, MS4A6A, PMF1, SLC25A47, CCDC134, DNAJC7, TOP6BL, FGD5, EVPL, SHC1, KRT81, KRTAP2-4, TAF4, KLF6, C18orf54, LGR4, COX11, H2BC5, SPSB1, ADRA1D, RAB37,
PLEKHA6, PPP2R5D, JRKL, CIITA, ZNF221, POLR2E, KLHL7, KCTD20, LAT2, ERCC6L2, HERPUD2, SYTL5, CTRB2, PALS2, TMT1A, MTMR12, LIPT2, ALG11, TTI1, ACAA2, TLCD4-RWDD3, THUMPD1, FAABTP, FGGY, EIF4EBP1

Transcription factor: CREBBP (CREB binding lysine acetyltransferase)
